bHLH transcription factor binding
Caenorhabditis elegans, Gene Ontology annotations

Binding to a basic Helix-Loop-Helix (bHLH) superfamily of transcription factors, important regulatory components in transcriptional networks of many developmental pathways.

Identifier: GO:0043425
Parent terms: is a DNA-binding transcription factor binding
Aspect: molecular function
Evidence codes: IPI physical interaction

Genes annotated directly (2):
- hlh-2 (Helix-loop-helix protein hlh-2): enables, IPI with hlh-4 PMID:19632181
- hlh-4 (Helix-loop-helix protein 4): enables, IPI with hlh-2 PMID:19632181
